Organism: Homo sapiens
Source: MSigDB 2026.2.Hs, GO biological process

Members (109):
AMH, ANG, BCL2L10, BMP15, BMPR1B, BNC1, BRME1, C14orf39, CCNB1, CGB3, CGB7, DCAF13, DDB1, DIAPH2, DMC1, EDN1, EDNRA, EREG, FIGLA, FMN2, FOXL2, FSHB, FSHR, GDF9, HORMAD1,
HPGD, HROB, HSF2BP, IGF1, IHO1, IL12B, INHBA, INHBB, KAT8, KMT2D, LEP, LSM14B, M1AP, MARF1, MCM8, MCM9, MDK, MEI4, MEIKIN, MEIOB, MEIOC, MEIOSIN, METTL3, MMP19, MMP2,
MOS, NANOS1, NANOS2, NANOS3, NCAPH, NDC80, NPM2, NPPC, NPR2, NRIP1, OOSP2, ORC4, PABPC1L, PABPC4L, PARN, PDE3A, PIWIL2, PLD6, PRDM9, PTEN, PTN, RAB24, RBM46, REC114, RXFP2,
SIRT2, SKA1, SKA2, SKA3, SOHLH1, SOHLH2, SPIRE1, SPIRE2, SPO11, STRA8, TDRD1, TDRD5, TDRD6, TDRD7, TDRKH, TNFAIP6, TOB2, TOP2A, TRIM75, TRIP13, TUBB8, TUT4, TUT7, USP9X, WASHC5,
WEE2, YBX2, YTHDC2, YTHDF2, ZAR1, ZAR1L, ZGLP1, ZNF830, ZP3

Gene list: GOBP_FEMALE_GAMETE_GENERATION
female gamete generation
Exact source: GO:0007292
